Organism: Homo sapiens
Source: Human Phenotype Ontology gene annotations

Genes with this phenotype in their diseases (3):
- EMC1 (ER membrane protein complex subunit 1): Global developmental delay-visual anomalies-progressive cerebellar atrophy-truncal hypotonia syndrome (ORPHA:480898, frequent)
- KLHL20 (kelch like family member 20): neurodevelopmental disorder with early-onset seizures, facial dysmorphism, and behavioral abnormalities (OMIM:621390, 1/13)
- PLP1 (proteolipid protein 1): Pelizaeus-Merzbacher disease, connatal form (ORPHA:280210, frequent); Pelizaeus-Merzbacher disease, classic form (ORPHA:280219, occasional)

Phenotype: Dystonic gait
Dystonic gait disorders frequently appear bizarre, particularly because activity increases dystonic tonus and posture. The abnormal posture of the foot in dystonic gait typically involves inversion, plantar flexion and tonic extension of the big toe. In many patients complex types of walking, such as walking backwards and running are paradoxically less impaired than walking forward and may seem completely unaffected. Sensory tricks, for instance, if the affected individual rests a hand on his or her neck, may improve or even normalize dystonic gait in some patients.
Identifier: HP:0031954
Parent terms: is a Gait disturbance
